kidney outer medulla peritubular capillary
Mus musculus, Alliance of Genome Resources curated wild-type expression

Identifier: EMAPA:35461
Parent terms: is a peritubular capillary; part of outer renal medulla
Aspect: anatomical structure

Genes expressed here (1):
- Esm1 (endothelial cell-specific molecule 1): (TS28, RNA in situ) PMID:16956626
